# WP_COMPREHENSIVE_IL_17A_SIGNALING

Organism: Mus musculus
Source: MSigDB 2026.2.Mm, WikiPathways

Comprehensive IL 17A signaling

Members (102):
Mmp14 Nucks1 Blmh Egfr Sod2 Acta2 Hbb-bh1 Uggt1 Smad7 Npm1 Acta1 Mcm3 Pura Cxcl2 Nasp Plau Ccl5 Stat3 Cdc42 Cxcl1 Arpc2 Map1lc3a Cxcl5 Tnfsf13b Rras2
Stat1 Sqstm1 Orc2 Arpc3 Hyou1 Becn1 Il6 Trp53 Tjp1 Pdgfb Mmp3 Serbp1 Snai1 Pon3 Jak2 Angpt1 Plch1 Mcm7 Rac1 Smad6 Cpne1 Igf1 Prkacb Cxcl12 Adh1
Il1b Mki67 Hmgb1 Atrx C7 Pik3c3 Anxa6 C3 Pcna Ccl3 Zmpste24 Samhd1 Map1lc3b Mcm5 Hspa1b Hbb-bs Plaur Tgfb1 Atox1 Ccl4 Cacybp Pak3 Upf1 Arpc5 Smad3
Rbbp4 Mcm2 Orc1 Rela Ccn2 Mylk Ppp1r14b Gap43 Rhoa Fbn1 Bcl2 Casp3 Pdgfa Snai2 Mmp9 Mtor Cxcl15 Ptgs2 Col1a1 Gng12 Akt1 Psmc6 Rab10 Fn1 Mcm4
Smad2 Mcm6

Exact source: WP5242
